Phenotype: Depletion of mitochondrial DNA in muscle tissue
Species: Homo sapiens
Database: Human Phenotype Ontology gene annotations
Identifier: HP:0009141
Synonyms: Depletion of mitochondrial dna in skeletal muscle tissue
Parent terms: is a Muscle abnormality related to mitochondrial dysfunction; is a Mitochondrial depletion
Child terms with annotated genes: Multiple mitochondrial DNA deletions (13)

Genes with this phenotype in their diseases (12):
- POLG (DNA polymerase gamma, catalytic subunit): mitochondrial DNA depletion syndrome 4b (OMIM:613662, 2/2)
- TFAM (transcription factor A, mitochondrial): mitochondrial DNA depletion syndrome 15 (hepatocerebral type) (OMIM:617156, 1/1)
- MPV17 (mitochondrial inner membrane protein MPV17): mitochondrial DNA depletion syndrome 6 (hepatocerebral type) (OMIM:256810, 9/12)
- SLC25A4 (solute carrier family 25 member 4): mitochondrial DNA depletion syndrome 12A (cardiomyopathic type), autosomal dominant (OMIM:617184, 5/5)
- AGK (acylglycerol kinase): Sengers syndrome (OMIM:212350, 2/2)
- SLC25A10 (solute carrier family 25 member 10): mitochondrial DNA depletion syndrome 19 (OMIM:618972, 1/1)
- TK2 (thymidine kinase 2): autosomal recessive progressive external ophthalmoplegia with mitochondrial DNA deletions 3 (OMIM:617069, 1/1); mitochondrial DNA depletion syndrome, myopathic form (OMIM:609560)
- SUCLG1 (succinate-CoA ligase GDP/ADP-forming subunit alpha): mitochondrial DNA depletion syndrome 9 (OMIM:245400)
- OPA1 (OPA1 mitochondrial dynamin like GTPase): mitochondrial DNA depletion syndrome 14B (cardioencephalomyopathic type) (OMIM:616896, 2/2)
- POLG2 (DNA polymerase gamma 2, accessory subunit): mitochondrial DNA depletion syndrome 16 (hepatic type) (OMIM:618528, 1/1)
- TOP3A (DNA topoisomerase III alpha): microcephaly, growth restriction, and increased sister chromatid exchange 2 (OMIM:618097, 1/1)
- ATP5F1A (ATP synthase F1 subunit alpha): combined oxidative phosphorylation deficiency 22 (OMIM:616045, 2/2)

Further genes annotated to more specific terms (9):
DGUOK, DNA2, FASTKD5, GUK1, LIG3, MGME1, RRM1, RRM2B, TWNK
